Organism: Drosophila melanogaster
Source: TransmiR v3, ChIP-seq

Level 1: binding at a predicted promoter (198):
dme-mir-9382, dme-mir-1008, dme-mir-1004, dme-mir-9388, dme-mir-4965, dme-mir-2a-2, dme-mir-279, dme-mir-2494, dme-mir-4984, dme-mir-973, dme-mir-184, dme-mir-31b, dme-mir-4913, dme-mir-4957, dme-mir-9377, dme-mir-4915, dme-mir-991, dme-mir-310, dme-mir-2489, dme-mir-2279, dme-mir-4910, dme-mir-986, dme-mir-315, dme-mir-980, dme-mir-375,
dme-mir-4977, dme-mir-79, dme-mir-987, dme-mir-1, dme-mir-970, dme-mir-13b-1, dme-mir-9375, dme-mir-966, dme-mir-303, dme-mir-4987, dme-mir-999, dme-mir-9372, dme-mir-2492, dme-mir-308, dme-mir-995, dme-mir-4970, dme-mir-1001, dme-mir-1016, dme-mir-971, dme-mir-3643, dme-mir-278, dme-mir-316, dme-mir-4945, dme-mir-10404, dme-mir-1006,
dme-mir-954, dme-mir-2495, dme-mir-9371, dme-mir-4919, dme-mir-iab-8, dme-mir-4971, dme-mir-281-1, dme-mir-3642, dme-mir-997, dme-mir-2491, dme-mir-280, dme-mir-9369, dme-mir-4909, dme-mir-4969, dme-mir-312, dme-mir-8, dme-mir-2496, dme-mir-2a-1, dme-mir-10, dme-mir-9378, dme-mir-1010, dme-mir-4961, dme-mir-4972, dme-mir-4974, dme-mir-304,
dme-mir-9a, dme-mir-996, dme-mir-4967, dme-mir-4980, dme-mir-4962, dme-mir-4949, dme-mir-1009, dme-mir-305, dme-mir-2b-1, dme-mir-276a, dme-mir-993, dme-mir-9b, dme-mir-4955, dme-mir-92b, dme-mir-974, dme-mir-1005, dme-mir-2497, dme-mir-927, dme-mir-1007, dme-mir-125, dme-mir-2500, dme-mir-4960, dme-mir-4953, dme-mir-4975, dme-mir-307a,
dme-mir-1017, dme-let-7, dme-mir-4918, dme-mir-4982, dme-mir-313, dme-mir-2282, dme-mir-1003, dme-mir-1000, dme-mir-33, dme-mir-4941, dme-mir-929, dme-mir-3644, dme-mir-124, dme-mir-281-2, dme-mir-2281, dme-mir-iab-4, dme-mir-4940, dme-mir-982, dme-mir-4944, dme-mir-9c, dme-mir-4968, dme-mir-1013, dme-mir-4948, dme-mir-4951, dme-mir-252,
dme-mir-4956, dme-mir-994, dme-mir-4978, dme-mir-2283, dme-mir-4943, dme-mir-100, dme-mir-4942, dme-mir-318, dme-mir-4911, dme-mir-4963, dme-mir-4973, dme-mir-965, dme-mir-4914, dme-mir-4985, dme-mir-2501, dme-mir-311, dme-mir-9370, dme-mir-283, dme-mir-12, dme-mir-2b-2, dme-mir-1012, dme-mir-87, dme-mir-2280, dme-mir-2535b, dme-mir-31a,
dme-mir-34, dme-mir-4954, dme-mir-2498, dme-mir-314, dme-mir-3641, dme-mir-317, dme-mir-4981, dme-mir-967, dme-mir-282, dme-mir-193, dme-mir-92a, dme-mir-988, dme-mir-9383, dme-mir-998, dme-mir-992, dme-mir-13a, dme-mir-4958, dme-mir-306, dme-mir-9384, dme-mir-4964, dme-mir-190, dme-mir-1015, dme-mir-14, dme-mir-9380, dme-mir-2493,
dme-mir-972, dme-mir-11182, dme-mir-4946, dme-mir-985, dme-mir-11, dme-mir-9373, dme-mir-263a, dme-mir-7, dme-mir-956, dme-mir-9379, dme-mir-4912, dme-bantam, dme-mir-932, dme-mir-276b, dme-mir-2c, dme-mir-275, dme-mir-287, dme-mir-277, dme-mir-4952, dme-mir-3645, dme-mir-13b-2, dme-mir-9374, dme-mir-284

Transcription factor: lola (longitudinals lacking)
